Organism: Sus scrofa
Source: Gene Ontology annotations
Aspect: molecular function
Evidence codes: IBA biological aspect of ancestor; IEA electronic annotation; IMP mutant phenotype; ISS sequence or structural similarity

Genes annotated directly (12):
- FOXO1 (forkhead box O1): enables, ISS; IEA
- MEF2A (myocyte enhancer factor 2A): enables, ISS
- MEF2C (myocyte enhancer factor 2C): enables, ISS
- NFKB1 (nuclear factor kappa B subunit 1): contributes to, IEA | enables, IEA
- NFYA (nuclear transcription factor Y subunit alpha): contributes to, IEA | enables, IEA
- NFYB (nuclear transcription factor Y subunit beta): contributes to, IEA | enables, IEA
- SOX11 (SRY-box transcription factor 11): enables, ISS; IBA; IEA
- SOX4 (SRY-box transcription factor 4): enables, ISS; IBA; IEA
- SOX9 (SRY-box transcription factor 9): enables, IMP PMID:20530484; IEA
- STAT5B (signal transducer and activator of transcription 5B): enables, ISS
- WT1 (WT1 transcription factor): enables, IEA; ISS
- ZFX (zinc finger protein X-linked): enables, IBA; ISS

Genes annotated directly: enables, IEA (277):
NKX2-6, HLF, MYBL1, EBF2, HOXA5, ZBTB7B, CDX1, CEBPG, GABPA, HOXA13, PHOX2B, TFCP2, HOXC11, ELF3, FOXO4, NEUROD6, HOXB7, MAFF, ASCL5, FOXC2, CSRNP3, FOXF2, DLX2, HHEX, NR1I3,
HAND2, RELA, NKX6-3, MAFG, FOXJ2, MAFB, SREBF2, MSGN1, HOXD4, JUNB, PTF1A, ESR1, LMX1A, BARHL1, FOXJ3, CSRNP1, TEAD4, ETS1, IRF5, GLIS1, PLSCR1, ONECUT2, IRF4, NR2E3, HOXD3,
KLF6, HOXB3, PAX9, HOXB2, MEOX1, MYC, MIXL1, FOXC1, LHX4, NEUROD1, ATF3, BARX2, MYBL2, EHF, ARX, PHOX2A, TP63, GBX2, IRX3, RXRB, ETV4, ESRRA, RFX5, NEUROG3, ZFAT,
HOXA10, FOXF1, PLAGL2, EPAS1, MLXIPL, NR1H2, MYF5, NKX2-5, GATA3, CEBPE, NEUROD2, SIX2, BHLHA15, HSF2, MEIS1, POU1F1, SIX3, MAF, FOXO3, SP1, USF1, FOXD1, SIX5, ELF4, SMAD2,
HOXC4, RBPJ, TBX21, CEBPD, TCF12, NPAS4, HNF4A, BATF, GTF2I, NFIA, ATF6, ETV1, POU4F2, FEZF2, ISL1, SOX30, EGR2, SATB2, POU2F3, ZNF554, NHLH2, E2F5, RAX, SREBF1, ZNF76,
ATF2, TBX20, NFAT5, CARF, ESRRG, IKZF3, CREBRF, NANOG, TFE3, PROX1, HOXB5, HOXC13, NFIB, PRDM2, IRF3, FOSB, NR6A1, OTX1, ZNF750, RBPJL, HOXD13, BACH1, PITX3, NR1I2, CFP,
TWIST1, NR4A2, HOXC10, JUN, NFE2L2, HOXA7, TCF21, GCM2, PRDM12, REL, ZBED4, POU4F3, PGR, NRL, GCM1, IRF1, GATA1, DBP, CDX4, OTX2, SPIB, OVOL2, MLXIP, CEBPA, NR3C1,
TP73, ERG, E2F1, MYF6, MYOD1, LEF1, TBX19, ASCL2, DLX5, STAT5A, BARHL2, POU3F2, MESP1, FOSL2, FOXJ1, RFX6, TBX5, ZBED1, HOXD10, SRF, NKX2-2, POU4F1, ZNF639, CASZ1, MYB,
PPARA, CSRNP2, TFEB, HOXA1, HOXA9, RAX2, RFX4, DMRT2, ETV6, NR2E1, MEOX2, PAX1, ZNF143, FOXD2, SIX4, ATOH1, KLF5, TFAP4, GSX1, SMAD4, ZNF175, CREB3, HSF1, HINFP, THAP11,
NKX2-8, GLIS2, FOXP3, CREB3L2, TCF3, NFATC3, FOXN1, ZNF24, IRF6, ZNF300, ZBTB17, MAFA, USF2, MSX1, PRRX1, ETV2, TLX1, POU5F1, MYCN, TLX2, KLF15, DLX3, FOXR1, DMRT1, E2F4,
ONECUT3, PBX3, GATA4, SPIC, MZF1, NR1H4, NR1H3, FOXI1, HIF1A, PLAG1, ETV5, HAND1, PAX5, HEYL, HOXB1, NHLH1, CREB1, LHX3, ZNF212, EBF1, MITF, GLI2, FOXK2, ELF1, EGR1,
MYOG, NFATC2

Genes annotated directly: enables, IBA; IEA (24):
TFAP2E, MTF1, ALX1, ATF4, USF3, SOX1, PLAGL1, PBX2, ATF5, GRHL1, TFAP2B, UBP1, NKRF, MEIS3, TFAP2C, SOX18, SOX21, CTCFL, PBX1, FOXH1, MEIS2, SOX12, SOX17, ALX4

Genes annotated directly: enables, IBA (38):
GMEB2, A0A286ZU77, RBAK, LOC106504195, LOC106504154, A0A287B3D1, PRDM5, A0A8W4FM57, ZNF575, ZNF646, ZNF691, ZNF454, ZNF692, LOC100517731, ZFP90, SOX7, REPIN1, TFAP2D, LOC110261309, FEZF1, ZNF382, ZNF572, ZNF784, ZNF628, TFCP2L1,
PBX4, GRHL2, A0A287AVL6, SRY, GRHL3, SOX14, F1SCQ0, SOX3, ZNF683, ZNF276, ZNF852, GZF1, PRDM16

Genes annotated directly: contributes to, IEA (5):
ATF6B, E2F2, E2F3, TCF15, TFDP1

GO term: DNA-binding transcription activator activity, RNA polymerase II-specific
A DNA-binding transcription factor activity that activates or increases transcription of specific gene sets transcribed by RNA polymerase II.
Identifier: GO:0001228
Synonyms: RNA polymerase II transcription regulatory region sequence-specific DNA binding transcription factor activity involved in positive regulation of transcription; transcriptional activator activity, RNA polymerase II transcription regulatory region sequence-specific DNA binding
Parent terms: is a DNA-binding transcription factor activity, RNA polymerase II-specific; is a DNA-binding transcription activator activity
